Phenotype: viable vegetative cell population (part 14 of 16)
Species: Schizosaccharomyces pombe
Database: PomBase single-locus phenotype annotations
Description: A cell population phenotype in which cells in the population are viable in the vegetative growth phase of the life cycle.
Identifier: FYPO:0002060
Synonyms: viable cell population during vegetative growth
Parent terms: is a viable cell population
Child terms with annotated genes: slow vegetative cell population growth (453); decreased vegetative cell population growth (2666); normal vegetative cell population growth (1243); normal vegetative cell population growth rate (105)
Further genes annotated only to more specific terms: 364

Genes whose perturbation gives this phenotype, continued:
- rip1: rip1delta (deletion, microscopy) PMID:20473289; rip1delta (deletion, microscopy) PMID:23697806
- rnp24: rnp24delta (deletion, microscopy) PMID:20473289; rnp24delta (deletion, microscopy) PMID:23697806
- cta5: cta5delta (deletion, microscopy) PMID:20473289; cta5delta (deletion, microscopy) PMID:23697806; cta5delta (deletion, cell growth assay) PMID:31201205
- gpa2: gpa2delta (deletion, microscopy) PMID:20473289; gpa2delta (deletion, microscopy) PMID:23697806
- pnk1: pnk1delta (deletion, microscopy) PMID:20473289; pnk1delta (deletion, microscopy) PMID:23697806
- agn1: agn1delta (deletion, microscopy) PMID:20473289; agn1delta (deletion, microscopy) PMID:23697806
- SPOM_SPAC8F11.08C: SPAC8F11.08cdelta (deletion, microscopy) PMID:20473289; SPAC8F11.08cdelta (deletion, microscopy) PMID:23697806
- bmc1: bmc1delta (deletion, cell growth assay) PMID:35277511
- pcf1: pcf1delta (deletion, microscopy) PMID:20473289; pcf1delta (deletion, microscopy) PMID:23697806
- pub3: pub3delta (deletion, microscopy) PMID:20473289; pub3delta (deletion, microscopy) PMID:23697806
- jmj1: jmj1delta (deletion, microscopy) PMID:20473289; jmj1delta (deletion, microscopy) PMID:23697806; jmj1delta (deletion, cell growth assay) PMID:12618370
- SPOM_SPAC3A12.06C: SPAC3A12.06cdelta (deletion, microscopy) PMID:20473289; SPAC3A12.06cdelta (deletion, microscopy) PMID:23697806
- SPOM_SPAPJ695.01C: SPAPJ695.01cdelta (deletion, microscopy) PMID:20473289; SPAPJ695.01cdelta (deletion, microscopy) PMID:23697806
- ypt4: ypt4delta (deletion, microscopy) PMID:20473289; ypt4delta (deletion, microscopy) PMID:23697806
- atl1: atl1delta (deletion, microscopy) PMID:20473289; atl1delta (deletion, microscopy) PMID:23697806
- adh8: adh8delta (deletion, microscopy) PMID:20473289; adh8delta (deletion, microscopy) PMID:23697806
- gcn3: gcn3delta (deletion, microscopy) PMID:20473289; gcn3delta (deletion, microscopy) PMID:23697806
- aps2: aps2delta (deletion, microscopy) PMID:20473289; aps2delta (deletion, microscopy) PMID:23697806
- dsc5: dsc5delta (deletion, microscopy) PMID:20473289; dsc5delta (deletion, microscopy) PMID:23697806
- lsm8: lsm8delta (deletion, microscopy) PMID:20473289; lsm8delta (deletion, microscopy) PMID:23697806
- cdm1: cdm1delta (deletion, microscopy) PMID:20473289; cdm1delta (deletion, microscopy) PMID:23697806
- qtr1: qtr1delta (deletion, microscopy) PMID:20473289; qtr1delta (deletion, microscopy) PMID:23697806
- rps101 (40S ribosomal protein eS1): rps101delta (deletion, microscopy) PMID:20473289; rps101delta (deletion, microscopy) PMID:23697806
- rps2401: rps2401delta (deletion, microscopy) PMID:20473289; rps2401delta (deletion, microscopy) PMID:23697806
- car1 (arginase Car1): car1delta (deletion, microscopy) PMID:20473289; car1delta (deletion, microscopy) PMID:23697806
- ssm4: ssm4delta (deletion, microscopy) PMID:20473289; ssm4delta (deletion, microscopy) PMID:23697806
- mgr3: mgr3delta (deletion, microscopy) PMID:20473289; mgr3delta (deletion, microscopy) PMID:23697806
- ctr1: ctr1delta (deletion, microscopy) PMID:20473289; ctr1delta (deletion, microscopy) PMID:23697806
- fex2: fex2delta (deletion, cell growth assay) PMID:20519959; fex2delta (deletion, cell growth assay) PMID:27168121
- trm13: trm13delta (deletion, microscopy) PMID:20473289; trm13delta (deletion, microscopy) PMID:23697806
- mcp1 (protein mcp1): mcp1delta (deletion, microscopy) PMID:20473289; mcp1delta (deletion, microscopy) PMID:23697806; mcp1delta (deletion, cell growth assay) PMID:15797925
- stm1: stm1delta (deletion, microscopy) PMID:20473289; stm1delta (deletion, microscopy) PMID:23697806
- spc19: spc19delta (deletion, microscopy) PMID:20473289; spc19delta (deletion, microscopy) PMID:23697806
- spo15: spo15delta (deletion, microscopy) PMID:20473289; spo15delta (deletion, microscopy) PMID:23697806; spo15::ura4+ (disruption, Not assayed or wild type, cell growth assay) PMID:10639340
- SPOM_SPBPB10D8.06C: ssu3delta (deletion, microscopy) PMID:20473289; ssu3delta (deletion, microscopy) PMID:23697806
- SPOM_SPAC11E3.14: SPAC11E3.14delta (deletion, microscopy) PMID:20473289; SPAC11E3.14delta (deletion, microscopy) PMID:23697806
- atg1803: atg1803delta (deletion, microscopy) PMID:20473289; atg1803delta (deletion, microscopy) PMID:23697806
- uba42: uba42delta (deletion, microscopy) PMID:20473289; uba42delta (deletion, microscopy) PMID:23697806
- SPOM_SPAC212.04C: SPAC212.04cdelta (deletion, microscopy) PMID:20473289; SPAC212.04cdelta (deletion, microscopy) PMID:23697806
- cdc13: cdc13-245 (amino_acid_mutation, Not assayed or wild type, cell growth assay) PMID:12023299; cdc13+ (wild_type, Overexpression, cell growth assay) PMID:17178839
- snf30: snf30delta (deletion, microscopy) PMID:20473289; snf30delta (deletion, microscopy) PMID:23697806
- SPOM_SPBC19C7.04C: gsr1delta (deletion, microscopy) PMID:20473289; gsr1delta (deletion, microscopy) PMID:23697806; gsr1delta (deletion, cell growth assay) PMID:27168121
- hmt2: hmt2delta (deletion, microscopy) PMID:20473289; hmt2delta (deletion, microscopy) PMID:23697806
- alm1: alm1delta (deletion, microscopy) PMID:20473289; alm1delta (deletion, microscopy) PMID:23697806; alm1delta (deletion, cell growth assay) PMID:10660053; 1 more
- SPOM_SPAC977.05C: SPAC977.05cdelta (deletion, microscopy) PMID:20473289; SPAC977.05cdelta (deletion, microscopy) PMID:23697806
- csn1: csn1delta (deletion, microscopy) PMID:20473289; csn1delta (deletion, microscopy) PMID:23697806
- thi4: thi4delta (deletion, microscopy) PMID:20473289; thi4delta (deletion, microscopy) PMID:23697806
- dsk1: dsk1delta (deletion, microscopy) PMID:20473289; dsk1delta (deletion, microscopy) PMID:23697806; dsk1delta (deletion, cell growth assay) PMID:32062975
- atg1: atg1delta (deletion, microscopy) PMID:20473289; atg1delta (deletion, microscopy) PMID:23697806
- gga22: gga22delta (deletion, microscopy) PMID:20473289; gga22delta (deletion, microscopy) PMID:23697806
- map3: map3delta (deletion, microscopy) PMID:20473289; map3delta (deletion, microscopy) PMID:23697806
- rps2402: rps2402delta (deletion, microscopy) PMID:20473289; rps2402delta (deletion, microscopy) PMID:23697806
- apn2: apn2delta (deletion, microscopy) PMID:20473289; apn2delta (deletion, microscopy) PMID:23697806
- SPOM_SPAC1B3.06C: SPAC1B3.06cdelta (deletion, microscopy) PMID:20473289; SPAC1B3.06cdelta (deletion, microscopy) PMID:23697806
- erv41: erv41delta (deletion, microscopy) PMID:20473289; erv41delta (deletion, microscopy) PMID:23697806
- yhb1: yhb1delta (deletion, microscopy) PMID:20473289; yhb1delta (deletion, microscopy) PMID:23697806
- php4: php4delta (deletion, microscopy) PMID:23697806
- rpl4301: rpl4301delta (deletion, microscopy) PMID:20473289; rpl4301delta (deletion, microscopy) PMID:23697806
- SPOM_SPAC227.17C: rea1delta (deletion, microscopy) PMID:20473289; rea1delta (deletion, microscopy) PMID:23697806
- isu1: isu1delta (deletion, microscopy) PMID:20473289; isu1delta (deletion, microscopy) PMID:23697806
- gtp1: gtp1delta (deletion, microscopy) PMID:20473289; gtp1delta (deletion, microscopy) PMID:23697806; gtp1delta (deletion, cell growth assay) PMID:12618370
- vhc1: vhc1delta (deletion, microscopy) PMID:20473289; vhc1delta (deletion, microscopy) PMID:23697806
- hpz1: hpz1delta (deletion, microscopy) PMID:20473289; hpz1delta (deletion, microscopy) PMID:23697806
- mug45: mug45delta (deletion, microscopy) PMID:20473289; mug45delta (deletion, microscopy) PMID:23697806; mug45delta (deletion, cell growth assay) PMID:16615890
- ort1: ort1delta (deletion, microscopy) PMID:20473289; ort1delta (deletion, microscopy) PMID:23697806
- glm2: glm2delta (deletion, microscopy) PMID:20473289; glm2delta (deletion, microscopy) PMID:23697806
- cdc14: cdc14-SA2 (unknown, Not assayed or wild type, cell growth assay) PMID:9649519; cdc14-SE2 (amino_acid_mutation, Not assayed or wild type, cell growth assay) PMID:9649519
- dbs2: dbs2delta (deletion, microscopy) PMID:20473289; dbs2delta (deletion, microscopy) PMID:23697806; dbs2delta (deletion, cell growth assay) PMID:27168121
- mlo2: mlo2delta (deletion, microscopy) PMID:20473289; mlo2delta (deletion, microscopy) PMID:23697806; mlo2delta (deletion, cell growth assay) PMID:12618370
- ubi5: ubi5delta (deletion, microscopy) PMID:20473289; ubi5delta (deletion, microscopy) PMID:23697806
- met11: met11delta (deletion, microscopy) PMID:20473289; met11delta (deletion, microscopy) PMID:23697806
- gyp7: gyp7delta (deletion, microscopy) PMID:20473289; gyp7delta (deletion, microscopy) PMID:23697806; gyp7delta (deletion, cell growth assay) PMID:16615890
- mug65: spo73delta (deletion, microscopy) PMID:20473289; spo73delta (deletion, microscopy) PMID:23697806
- SPOM_SPBC685.08: SPBC685.08delta (deletion, cell growth assay) PMID:20519959; SPBC685.08delta (deletion, cell growth assay) PMID:27168121
- SPOM_SPAC1687.07: SPAC1687.07delta (deletion, microscopy) PMID:20473289; SPAC1687.07delta (deletion, microscopy) PMID:23697806
- fas1: fas1delta (deletion, microscopy) PMID:20473289; fas1delta (deletion, microscopy) PMID:23697806
- rps401: rps401delta (deletion, microscopy) PMID:20473289; rps401delta (deletion, microscopy) PMID:23697806
- mlh1: mlh1delta (deletion, microscopy) PMID:20473289; mlh1delta (deletion, microscopy) PMID:23697806
- mot2: mot2delta (deletion, microscopy) PMID:20473289; mot2delta (deletion, microscopy) PMID:23697806
- mhf2: mhf2delta (deletion, microscopy) PMID:20473289; mhf2delta (deletion, microscopy) PMID:23697806
- ggg1: ggg1delta (deletion, microscopy) PMID:20473289; ggg1delta (deletion, microscopy) PMID:23697806
- ppr3: ppr3delta (deletion, microscopy) PMID:20473289; ppr3delta (deletion, microscopy) PMID:23697806
- gpp74: gpp74delta (deletion, microscopy) PMID:20473289; gpp74delta (deletion, microscopy) PMID:23697806
- bgl2 (glucan beta-glucosidase Bgl2): bgl2delta (deletion, microscopy) PMID:20473289; bgl2delta (deletion, microscopy) PMID:23697806
- aif1: aif1delta (deletion, microscopy) PMID:20473289; aif1delta (deletion, microscopy) PMID:23697806
- mde10: mde10delta (deletion, microscopy) PMID:20473289; mde10delta (deletion, microscopy) PMID:23697806; mde10delta (deletion, cell growth assay) PMID:12618370
- rps5: rps5delta (deletion, microscopy) PMID:20473289; rps5delta (deletion, microscopy) PMID:23697806
- mug114: mug114delta (deletion, microscopy) PMID:20473289; mug114delta (deletion, microscopy) PMID:23697806
- SPOM_SPAC458.02C: SPAC458.02cdelta (deletion, microscopy) PMID:20473289; SPAC458.02cdelta (deletion, microscopy) PMID:23697806
- SPOM_SPAC869.03C: SPAC869.03cdelta (deletion, microscopy) PMID:20473289; SPAC869.03cdelta (deletion, microscopy) PMID:23697806
- sen1: sen1delta (deletion, microscopy) PMID:20473289; sen1delta (deletion, microscopy) PMID:23697806; sen1delta (deletion, cell growth assay) PMID:25392932
- SPOM_SPBC18H10.05: SPBC18H10.05delta (deletion, microscopy) PMID:20473289; SPBC18H10.05delta (deletion, microscopy) PMID:23697806
- hry1: hry1delta (deletion, microscopy) PMID:20473289; hry1delta (deletion, microscopy) PMID:23697806
- atp5: atp5delta (deletion, microscopy) PMID:20473289; atp5delta (deletion, microscopy) PMID:23697806
- ckk2 (calcium/calmodulin-dependent (CaMKK) protein kinase kinase Ckk2/Ppk34): ckk2delta (deletion, microscopy) PMID:20473289; ckk2delta (deletion, microscopy) PMID:23697806
- met16: met16delta (deletion, microscopy) PMID:20473289; met16delta (deletion, microscopy) PMID:23697806
- rrp14: rrp14delta (deletion, microscopy) PMID:20473289; rrp14delta (deletion, microscopy) PMID:23697806
- cyp3: cyp3delta (deletion, microscopy) PMID:20473289; cyp3delta (deletion, microscopy) PMID:23697806
- coq8: coq8delta (deletion, microscopy) PMID:20473289; coq8delta (deletion, microscopy) PMID:23697806; coq8delta (deletion, cell growth assay) PMID:24911838
- epe1: epe1delta (deletion, microscopy) PMID:20473289; epe1delta (deletion, microscopy) PMID:23697806
- gst1: gst1delta (deletion, microscopy) PMID:20473289; gst1delta (deletion, microscopy) PMID:23697806
- SPOM_SPAC3A12.08 (uncharacterized protein): SPAC3A12.08delta (deletion, microscopy) PMID:20473289; SPAC3A12.08delta (deletion, microscopy) PMID:23697806
- rps1701: rps1701delta (deletion, microscopy) PMID:20473289; rps1701delta (deletion, microscopy) PMID:23697806
- pcs60: pcs60delta (deletion, microscopy) PMID:20473289; pcs60delta (deletion, microscopy) PMID:23697806; pcs60delta (deletion, cell growth assay) PMID:15797925
- sno1 (glutamine aminotransferase subunit): sno1delta (deletion, microscopy) PMID:20473289; sno1delta (deletion, microscopy) PMID:23697806
- gad8: gad8delta (deletion, microscopy) PMID:20473289; gad8delta (deletion, microscopy) PMID:23697806
- SPOM_SPAC11D3.09: agm1delta (deletion, microscopy) PMID:20473289; agm1delta (deletion, microscopy) PMID:23697806
- pek1: pek1delta (deletion, microscopy) PMID:20473289; pek1delta (deletion, microscopy) PMID:23697806; pek1delta (deletion, cell growth assay) PMID:10365961
- rpm2: rpm2delta (deletion, microscopy) PMID:20473289; rpm2delta (deletion, microscopy) PMID:23697806
- plg7: plg7delta (deletion, microscopy) PMID:20473289; plg7delta (deletion, microscopy) PMID:23697806; plg7delta (deletion, cell growth assay) PMID:18489912
- pmc1: pmc1delta (deletion, microscopy) PMID:20473289; pmc1delta (deletion, microscopy) PMID:23697806; pmc1delta (deletion, cell growth assay) PMID:15470240; 1 more
- lsb1 (SH3 domain-containing protein): lsb1delta (deletion, microscopy) PMID:20473289; lsb1delta (deletion, microscopy) PMID:23697806
- SPOM_SPAC922.06: SPAC922.06delta (deletion, microscopy) PMID:20473289; SPAC922.06delta (deletion, microscopy) PMID:23697806
- abc3: abc3delta (deletion, microscopy) PMID:20473289; abc3delta (deletion, microscopy) PMID:23697806; abc3delta (deletion, cell growth assay) PMID:16849797
- rhp18: rhp18delta (deletion, microscopy) PMID:20473289; rhp18delta (deletion, microscopy) PMID:23697806; rhp18delta (deletion, cell growth assay) PMID:12724426
- syj1: syj1delta (deletion, microscopy) PMID:20473289; syj1delta (deletion, microscopy) PMID:23697806
- snd1: snd1delta (deletion, microscopy) PMID:20473289; snd1delta (deletion, microscopy) PMID:23697806; snd1delta (deletion, cell growth assay) PMID:12618370
- ght1: ght1delta (deletion, microscopy) PMID:20473289; ght1delta (deletion, microscopy) PMID:23697806
- isp3: isp3delta (deletion, microscopy) PMID:20473289; isp3delta (deletion, microscopy) PMID:23697806; isp3delta (deletion, cell growth assay) PMID:15797925; 2 more
- mug109: mug109delta (deletion, microscopy) PMID:20473289; mug109delta (deletion, microscopy) PMID:23697806
- fap2: fap2delta (deletion, microscopy) PMID:20473289; fap2delta (deletion, microscopy) PMID:23697806
- SPOM_SPAC17C9.11C: SPAC17C9.11cdelta (deletion, microscopy) PMID:20473289; SPAC17C9.11cdelta (deletion, microscopy) PMID:23697806
- rtc5: rtc5delta (deletion, microscopy) PMID:20473289; rtc5delta (deletion, microscopy) PMID:23697806
- SPOM_SPAC24H6.10C: aro4delta (deletion, microscopy) PMID:20473289; aro4delta (deletion, microscopy) PMID:23697806
- nrg1: nrg1delta (deletion, microscopy) PMID:20473289; nrg1delta (deletion, microscopy) PMID:23697806
- atg4: atg4delta (deletion, microscopy) PMID:20473289; atg4delta (deletion, microscopy) PMID:23697806
- SPOM_SPAC29A4.02C: SPAC29A4.02cdelta (deletion, microscopy) PMID:20473289; SPAC29A4.02cdelta (deletion, microscopy) PMID:23697806
- pgc1: pgc1delta (deletion, microscopy) PMID:20473289; pgc1delta (deletion, microscopy) PMID:23697806
- tea5: tea5delta (deletion, microscopy) PMID:20473289; tea5delta (deletion, microscopy) PMID:23697806
- SPOM_SPBC530.15C: shp2delta (deletion, microscopy) PMID:20473289; shp2delta (deletion, microscopy) PMID:23697806
- fau1: fau1delta (deletion, microscopy) PMID:20473289; fau1delta (deletion, microscopy) PMID:23697806
- nop52: nop52delta (deletion, microscopy) PMID:20473289; nop52delta (deletion, microscopy) PMID:23697806
- SPOM_SPAC926.02: SPAC926.02delta (deletion, microscopy) PMID:20473289; SPAC926.02delta (deletion, microscopy) PMID:23697806
- SPOM_SPBC2G5.01: SPBC2G5.01delta (deletion, microscopy) PMID:20473289; SPBC2G5.01delta (deletion, microscopy) PMID:23697806
- dbr1: dbr1delta (deletion, microscopy) PMID:20473289; dbr1delta (deletion, microscopy) PMID:23697806
- arg6: arg6delta (deletion, microscopy) PMID:20473289; arg6delta (deletion, microscopy) PMID:23697806
- tht2 (karyogamy protein Tht2): tht2delta (deletion, microscopy) PMID:20473289; tht2delta (deletion, microscopy) PMID:23697806; tht2delta (deletion, cell growth assay) PMID:16615890
- kha1: kha1delta (deletion, microscopy) PMID:20473289; kha1delta (deletion, microscopy) PMID:23697806
- hnt1: hnt1delta (deletion, microscopy) PMID:20473289; hnt1delta (deletion, microscopy) PMID:23697806
- pcl1: pcl1delta (deletion, microscopy) PMID:20473289; pcl1delta (deletion, microscopy) PMID:23697806
- cnp1: cnp1-halftail (partial_amino_acid_deletion, Not assayed or wild type, cell growth assay) PMID:25619765; cnp1-quartertail (partial_amino_acid_deletion, Not assayed or wild type, cell growth assay) PMID:25619765; cnp1+ (wild_type, Overexpression, cell growth assay) PMID:24710126; 3 more
- cki1: cki1delta (deletion, microscopy) PMID:20473289; cki1delta (deletion, microscopy) PMID:23697806; cki1delta (deletion, cell growth assay) PMID:27168121
- acp2: acp2delta (deletion, microscopy) PMID:20473289; acp2delta (deletion, microscopy) PMID:23697806; acp2delta (deletion, cell growth assay) PMID:16866873
- SPOM_SPAC11D3.15: oxp1delta (deletion, microscopy) PMID:20473289; oxp1delta (deletion, microscopy) PMID:23697806
- yip12: yip12delta (deletion, microscopy) PMID:20473289; yip12delta (deletion, microscopy) PMID:23697806
- prp17: prp17delta (deletion, microscopy) PMID:20473289; prp17delta (deletion, microscopy) PMID:23697806; prp17delta (deletion, cell growth assay) PMID:15797925
- pho8: pho8delta (deletion, microscopy) PMID:20473289; pho8delta (deletion, microscopy) PMID:23697806
- trm11: trm11delta (deletion, microscopy) PMID:20473289; trm11delta (deletion, microscopy) PMID:23697806
- nnt1: efm7delta (deletion, microscopy) PMID:20473289; efm7delta (deletion, microscopy) PMID:23697806
- SPOM_SPAC1399.01C: SPAC1399.01cdelta (deletion, microscopy) PMID:20473289; SPAC1399.01cdelta (deletion, microscopy) PMID:23697806
- SPOM_SPAPB1A10.07C: SPAPB1A10.07cdelta (deletion, microscopy) PMID:20473289; SPAPB1A10.07cdelta (deletion, microscopy) PMID:23697806
- etr1: etr1delta (deletion, microscopy) PMID:20473289; etr1delta (deletion, microscopy) PMID:23697806
- erg5 (C-22 sterol desaturase Erg5): erg5delta (deletion, microscopy) PMID:20473289; erg5delta (deletion, microscopy) PMID:23697806; erg5delta (deletion, cell growth assay) PMID:23145048
- mtq1: mtq1delta (deletion, microscopy) PMID:20473289; mtq1delta (deletion, microscopy) PMID:23697806
- rpl4101: rpl4101delta (deletion, microscopy) PMID:20473289; rpl4101delta (deletion, microscopy) PMID:23697806
- aar2: aar2delta (deletion, microscopy) PMID:20473289; aar2delta (deletion, microscopy) PMID:23697806
- kri1: kri1delta (deletion, microscopy) PMID:20473289; kri1delta (deletion, microscopy) PMID:23697806
- ste4: ste4delta (deletion, microscopy) PMID:20473289; ste4delta (deletion, microscopy) PMID:23697806
- fnx2: fnx2delta (deletion, microscopy) PMID:20473289; fnx2delta (deletion, microscopy) PMID:23697806
- SPOM_SPBC1348.05: SPBC1348.05delta (deletion, microscopy) PMID:20473289; SPBC1348.05delta (deletion, microscopy) PMID:23697806
- coa1: coa1delta (deletion, microscopy) PMID:20473289; coa1delta (deletion, microscopy) PMID:23697806
- SPOM_SPAC27E2.11C: SPAC27E2.11cdelta (deletion, microscopy) PMID:20473289; SPAC27E2.11cdelta (deletion, microscopy) PMID:23697806
- lvs1: lvs1delta (deletion, microscopy) PMID:20473289; lvs1delta (deletion, microscopy) PMID:23697806
- tvp15: tvp15delta (deletion, microscopy) PMID:20473289; tvp15delta (deletion, microscopy) PMID:23697806; tvp15delta (deletion, cell growth assay) PMID:16615890
- ppk16: ppk16delta (deletion, microscopy) PMID:20473289; ppk16delta (deletion, microscopy) PMID:23697806
- alb1: alb1delta (deletion, microscopy) PMID:20473289; alb1delta (deletion, microscopy) PMID:23697806
- elp3: elp3delta (deletion, microscopy) PMID:20473289; elp3delta (deletion, microscopy) PMID:23697806; elp3delta (deletion, cell growth assay) PMID:22768388
- git11: git11delta (deletion, microscopy) PMID:20473289; git11delta (deletion, microscopy) PMID:23697806
- SPOM_SPAC9E9.15: SPAC9E9.15delta (deletion, microscopy) PMID:20473289; SPAC9E9.15delta (deletion, microscopy) PMID:23697806
- coq12: coq12delta (deletion, microscopy) PMID:20473289; coq12delta (deletion, microscopy) PMID:23697806
- rsn1: rsn1delta (deletion, microscopy) PMID:20473289; rsn1delta (deletion, microscopy) PMID:23697806; rsn1delta (deletion, cell growth assay) PMID:12618370
- rpl2102: rpl2102delta (deletion, microscopy) PMID:20473289; rpl2102delta (deletion, microscopy) PMID:23697806
- cdc45: sna41-1 (unknown, Not assayed or wild type, cell growth assay) PMID:12006645
- trs8501: trs8501delta (deletion, microscopy) PMID:20473289; trs8501delta (deletion, microscopy) PMID:23697806
- fbp1: fbp1delta (deletion, microscopy) PMID:20473289; fbp1delta (deletion, microscopy) PMID:23697806
- crp79: crp79delta (deletion, microscopy) PMID:20473289; crp79delta (deletion, microscopy) PMID:23697806
- SPOM_SPAC212.08C (GPI anchored protein): SPAC212.08cdelta (deletion, microscopy) PMID:20473289; SPAC212.08cdelta (deletion, microscopy) PMID:23697806
- SPOM_SPBC725.03: SPBC725.03delta (deletion, microscopy) PMID:20473289; SPBC725.03delta (deletion, microscopy) PMID:23697806
- SPOM_SPAP8A3.07C: aro3delta (deletion, microscopy) PMID:20473289; aro3delta (deletion, microscopy) PMID:23697806
- mug111: mug111delta (deletion, microscopy) PMID:20473289; mug111delta (deletion, microscopy) PMID:23697806
- amo1: amo1delta (deletion, microscopy) PMID:20473289; amo1delta (deletion, microscopy) PMID:23697806
- arg7: arg7delta (deletion, microscopy) PMID:20473289; arg7delta (deletion, microscopy) PMID:23697806
- SPOM_SPCC777.17C: SPCC777.17cdelta (deletion, microscopy) PMID:20473289; SPCC777.17cdelta (deletion, microscopy) PMID:23697806
- erd1: erd1delta (deletion, microscopy) PMID:20473289; erd1delta (deletion, microscopy) PMID:23697806
- abp1: abp1delta (deletion, microscopy) PMID:20473289; abp1delta (deletion, microscopy) PMID:23697806
- npg1: npg1+ (wild_type, Overexpression, cell growth assay) PMID:25146394; npg1delta (deletion, microscopy) PMID:20473289; npg1delta (deletion, microscopy) PMID:23697806
- cdc48: cdc48-353sup-13 (amino_acid_mutation, Not assayed or wild type, cell growth assay) PMID:25658828; cdc48-353sup-9 (amino_acid_mutation, Not assayed or wild type, cell growth assay) PMID:25658828; cdc48-353sup-4 (amino_acid_mutation, Not assayed or wild type, cell growth assay) PMID:25658828; 14 more
- spn4: spn4delta (deletion, microscopy) PMID:20473289; spn4delta (deletion, microscopy) PMID:23697806; spn4delta (deletion, microscopy) PMID:15385632; 1 more
- mpf1 (meiotic PUF family protein 1): mpf1delta (deletion, microscopy) PMID:20473289; mpf1delta (deletion, microscopy) PMID:23697806
- pdr16: pdr16delta (deletion, microscopy) PMID:20473289; pdr16delta (deletion, microscopy) PMID:23697806
- adn2: adn2delta (deletion, microscopy) PMID:20473289; adn2delta (deletion, microscopy) PMID:23697806
- dmc1: dmc1delta (deletion, microscopy) PMID:20473289; dmc1delta (deletion, microscopy) PMID:23697806; dmc1delta (deletion, cell growth assay) PMID:10908327
- avt5: avt5delta (deletion, microscopy) PMID:20473289; avt5delta (deletion, microscopy) PMID:23697806; avt5delta (deletion, cell growth assay) PMID:12618370
- ysp2 (peptidase family M17 cytoplasmic leucyl aminopeptidase yspII (LAP yspII)): ysp2delta (deletion, microscopy) PMID:23697806
- nrf1: vtc1delta (deletion, microscopy) PMID:20473289; vtc1delta (deletion, microscopy) PMID:23697806; vtc1delta (deletion, cell growth assay) PMID:10628977
- spo9: spo9-B261 (unknown, Not assayed or wild type, cell growth assay) PMID:17596513; spo9delta (deletion, microscopy) PMID:20473289; spo9delta (deletion, microscopy) PMID:23697806; 2 more
- rpl3602: rpl3602delta (deletion, microscopy) PMID:20473289; rpl3602delta (deletion, microscopy) PMID:23697806
- mug56: spo71delta (deletion, microscopy) PMID:20473289; spo71delta (deletion, microscopy) PMID:23697806
- dpp2 (dipeptidyl peptidase): dpp2delta (deletion, microscopy) PMID:20473289; dpp2delta (deletion, microscopy) PMID:23697806
- cyp7: cyp7delta (deletion, microscopy) PMID:20473289; cyp7delta (deletion, microscopy) PMID:23697806
- lcb4: lcb4delta (deletion, microscopy) PMID:20473289; lcb4delta (deletion, microscopy) PMID:23697806
- ccq1: ccq1delta (deletion, microscopy) PMID:20473289; ccq1delta (deletion, microscopy) PMID:23697806
- ctr4: ctr4delta (deletion, microscopy) PMID:20473289; ctr4delta (deletion, microscopy) PMID:23697806
- tra1: tra1delta (deletion, microscopy) PMID:20473289; tra1delta (deletion, microscopy) PMID:23697806
- mmt1: mmt1delta (deletion, microscopy) PMID:20473289; mmt1delta (deletion, microscopy) PMID:23697806
- nup37: nup37delta (deletion, microscopy) PMID:20473289; nup37delta (deletion, microscopy) PMID:23697806; nup37delta (deletion, cell growth assay) PMID:24637836
- rap1: rap1delta (deletion, microscopy) PMID:20473289; rap1delta (deletion, microscopy) PMID:23697806; rap1delta (deletion, cell growth assay) PMID:11676924
- SPOM_SPAC27F1.05C: SPAC27F1.05cdelta (deletion, microscopy) PMID:20473289; SPAC27F1.05cdelta (deletion, microscopy) PMID:23697806
- SPOM_SPAC11D3.08C: SPAC11D3.08cdelta (deletion, microscopy) PMID:20473289; SPAC11D3.08cdelta (deletion, microscopy) PMID:23697806
- SPOM_SPBC3E7.07C: SPBC3E7.07cdelta (deletion, microscopy) PMID:20473289; SPBC3E7.07cdelta (deletion, microscopy) PMID:23697806
- pli1: pli1delta (deletion, microscopy) PMID:20473289; pli1delta (deletion, microscopy) PMID:23697806
- pos1: pos1delta (deletion, microscopy) PMID:20473289; pos1delta (deletion, microscopy) PMID:23697806
- fbh1: fbh1delta (deletion, microscopy) PMID:20473289; fbh1delta (deletion, microscopy) PMID:23697806
- snd301: snd301delta (deletion, microscopy) PMID:20473289; snd301delta (deletion, microscopy) PMID:23697806
- fsf1: fsf1delta (deletion, microscopy) PMID:20473289; fsf1delta (deletion, microscopy) PMID:23697806
- mpd1: mpd1delta (deletion, microscopy) PMID:20473289; mpd1delta (deletion, microscopy) PMID:23697806
- pal2: pal2delta (deletion, microscopy) PMID:20473289; pal2delta (deletion, microscopy) PMID:23697806
- pzh1: pzh1delta (deletion, microscopy) PMID:20473289; pzh1delta (deletion, microscopy) PMID:23697806
- SPOM_SPAC688.12C: SPAC688.12cdelta (deletion, microscopy) PMID:20473289; SPAC688.12cdelta (deletion, microscopy) PMID:23697806
- byr2: byr2delta (deletion, microscopy) PMID:20473289; byr2delta (deletion, microscopy) PMID:23697806
- utp15: utp15delta (deletion, cell growth assay) PMID:12618370
- dfp1: him1-motif-M-mut (amino_acid_mutation, Overexpression, cell growth assay) PMID:11402029; him1-Del4 (partial_amino_acid_deletion, Overexpression, cell growth assay) PMID:11402029
- hpm1: hpm1delta (deletion, microscopy) PMID:20473289; hpm1delta (deletion, microscopy) PMID:23697806
- srp1: srp1+ (wild_type, Overexpression, cell growth assay) PMID:9421507; srp1delta (deletion, microscopy) PMID:20473289; srp1delta (deletion, microscopy) PMID:23697806; 1 more
- cox1102: cox1102delta (deletion, microscopy) PMID:20473289
- rif1: rif1delta (deletion, microscopy) PMID:20473289; rif1delta (deletion, microscopy) PMID:23697806
- alp7 (kinetochore-associated protein Alp7): alp7delta (deletion, microscopy) PMID:20473289; alp7delta (deletion, microscopy) PMID:23697806
- SPOM_SPBC32H8.01C: vfa1delta (deletion, microscopy) PMID:20473289; vfa1delta (deletion, microscopy) PMID:23697806
- mto2: mto2delta (deletion, microscopy) PMID:20473289; mto2delta (deletion, microscopy) PMID:23697806; mto2delta (deletion, cell growth assay) PMID:12618370; 2 more
- ckb2: ckb2delta (deletion, microscopy) PMID:20473289; ckb2delta (deletion, microscopy) PMID:23697806
- SPOM_SPBC216.03: SPBC216.03delta (deletion, microscopy) PMID:20473289; SPBC216.03delta (deletion, microscopy) PMID:23697806
- dph6: dph6delta (deletion, microscopy) PMID:20473289; dph6delta (deletion, microscopy) PMID:23697806
- atg43: atg43delta (deletion, microscopy) PMID:20473289; atg43-1 (partial_nucleotide_deletion, microscopy) PMID:23697806
- pfh1 (DNA repair and recombination protein): pfh1-m21 (amino_acid_mutation, Ectopic, cell growth assay) PMID:18725402
- adi1: adi1delta (deletion, microscopy) PMID:20473289; adi1delta (deletion, microscopy) PMID:23697806
- urh1: urh1delta (deletion, microscopy) PMID:20473289; urh1delta (deletion, microscopy) PMID:23697806
- gmh1: gmh1delta (deletion, microscopy) PMID:20473289; gmh1delta (deletion, microscopy) PMID:23697806
- myo1: myo1-IQ1-AA (amino_acid_mutation, Not assayed or wild type, microscopy) PMID:21693583; myo1delta (deletion, microscopy) PMID:20473289; myo1delta (deletion, cell growth assay) PMID:20519959; 3 more
- fic1: fic1delta (deletion, microscopy) PMID:20473289; fic1delta (deletion, microscopy) PMID:23697806; fic1delta (deletion, cell growth assay) PMID:19139265
